Organism: Homo sapiens
Source: Enrichr library Rare Diseases GeneRIF ARCHS4 Predictions
Set type: genes associated with a disease
Resource: https://www.ncbi.nlm.nih.gov/gene/about-generif

Genes (200):
TRRAP, PTBP1, SETD1A, E2F1, NUP205, PKD1P1, RAB35, RPTOR, PKM, WDR5, MTA1, XAB2, PCNX3, PRRC2B, SLC39A7, POLR2A, DVL1, RAVER1, PTPA, POLE, SENP3, NPLOC4, APH1A, SCAF1, PHRF1,
PRPF19, NUP153, CENPB, EEF2, USP19, MCM3AP, SF3A2, PSMD3, BSG, LARP1, HYOU1, EIF3B, SRRM2, SSRP1, CAPN15, UBA1, U2AF2, PIEZO1, NELFB, VARS1, KIFC1, SMG5, PPP5C, SMPD4, SCRIB,
DCAF15, DNM2, NUMA1, RNF40, TRIM28, INTS1, CARM1, SF1, SEC16A, SREBF2, KHSRP, FLII, HNRNPU, AKT1S1, LMNB1, SZRD1, SEPTIN9, MOGS, PRPF8, NOP9, DAZAP1, INCENP, AP3D1, SNRNP200, FBXL19,
DDB1, CLPTM1, PES1, SND1, UPF1, USP5, HTT, GRINA, ACTN4, GATAD2A, THOP1, KPNB1, HNRNPUL1, INPPL1, TRAF7, AARS1, IRAK1, ZDHHC5, SUPT5H, SNRNP70, NUP210, SBF1, SLC4A2, ARHGAP35, HNRNPL,
POM121, ZNF598, CPSF7, CNOT3, PRKCSH, DDX54, ATAD3A, TMEM259, ANAPC2, CAD, HIRA, EIF4G1, NDOR1, HUWE1, RANGAP1, BAG6, SMARCD2, DHX37, SUPT6H, ARF3, HDLBP, FKBP4, LMNB2, REXO1, GTF3C1,
ACIN1, SPINDOC, ILF3, UBR4, DIDO1, DHX38, SART1, SEC61A1, UBTF, CMTR1, YBX1, ATXN2L, HCFC1, CALR, SRRT, GNB2, BLTP2, HDGF, LONP1, MPRIP, AKT1, MAZ, TMEM63B, NOC2L, NEURL4,
FAM168B, SDF4, GCN1, KDM5C, TRAPPC10, ALYREF, PPP6R1, PLEKHM2, PRR12, TAOK2, MYBBP1A, TNPO2, LRRC59, RAD23B, ATXN7L3, SRCAP, CDK16, ERF, GAK, EIF4H, RCC2, TAF15, RTEL1, RAI1, HMGXB3,
POLD1, ANKRD52, TCF20, KLF16, CNOT1, NFE2L1, KLC2, SLC7A1, CHERP, TBC1D9B, NOMO1, STRN4, CCAR2, MINK1, GANAB, PRRC2A, GBF1, CDC42BPB, ZC3H7B, PTPN23, CLUH, SYMPK, NACC1, NCOR2, MTOR

Set: Spinocerebellar ataxia
